PASK
Homo sapiens, Harmonizome dataset PhosphoSitePlus Substrates of Kinases

PAS domain containing serine/threonine kinase. This gene encodes a member of the serine/threonine kinase family that contains two PAS domains. Expression of this gene is regulated by glucose, and the encoded protein plays a role in the regulation of insulin gene expression. Downregulation of this gene may play a role in type 2 diabetes. Alternatively spliced transcript variants encoding multiple isoforms have been observed for this gene. [provided by RefSeq, Nov 2011] (NCBI Entrez Gene Database, 23178)

Link: http://www.ncbi.nlm.nih.gov/gene/23178
Set type: kinase
Association: substrate-kinase associations from low-throughput or high-throughput phosphoproteomics data
Measurement: association by data aggregation

Genes (3):
- EEF1A1 (eukaryotic translation elongation factor 1 alpha 1)
- PASK (PAS domain containing serine/threonine kinase)
- PDX1 (pancreatic and duodenal homeobox 1)
